USH1C (Homo sapiens): relations recorded in MSigDB transcription factor motif sets

USH1C has its expression controlled by HNF4A; LEF1; VDR.